Organism: Homo sapiens
Source: Enrichr library PFOCR Pathways 2023
Set type: genes read from a pathway figure of a published paper
Resource: https://pfocr.wikipathways.org/

Genes (13):
FOXO3, GSK3B, SESN2, RHEB, PDK1, EIF4B, TSC2, PTEN, YY1, FOXO1, TSC1, IRS1, SESN1

Set: PMC3390257 F2
Study: PMC3390257
